Structure: P1.aa
Species: Caenorhabditis elegans
Database: Alliance of Genome Resources curated wild-type expression
Description: post-embryonic cell of pedigree P1.aa
Identifier: WBbt:0007207
Parent terms: is a post-embryonic cell

Genes expressed here (1):
- pag-3 (Zinc finger protein GFI1 homolog pag-3): (Nematoda Life Stage, immunohistochemistry) PMID:11923211
